Organism: Saccharomyces cerevisiae S288C
Source: Gene Ontology annotations
Aspect: biological process
Evidence codes: IDA direct assay; IMP mutant phenotype

Genes annotated directly (47):
- HSF1 (stress-responsive transcription factor HSF1): involved in, IDA PMID:31124783
- KSP1 (putative serine/threonine protein kinase KSP1): involved in, IMP PMID:31455721
- SUF16 (tRNA-Gly): involved in, IDA PMID:27609601
- SUF17 (tRNA-Gly): involved in, IDA PMID:27609601
- SUF20 (tRNA-Gly): involved in, IDA PMID:27609601
- SUF23 (tRNA-Gly): involved in, IDA PMID:27609601
- SUP51 (tRNA-Leu): involved in, IDA PMID:27609601
- tH(GUG)Q (tRNA-His): involved in, IDA PMID:27609601
- tL(UAA)Q (tRNA-Leu): involved in, IDA PMID:27609601
- YNCA0006C (tRNA-Ser): involved in, IDA PMID:27609601
- YNCB0001W (tRNA-Leu): involved in, IDA PMID:27609601
- YNCB0005C (tRNA-Gly): involved in, IDA PMID:27609601
- YNCB0006W (tRNA-Ser): involved in, IDA PMID:27609601
- YNCB0012W (tRNA-Leu): involved in, IDA PMID:27609601
- YNCD0001W (tRNA-Gly): involved in, IDA PMID:27609601
- YNCD0006W (tRNA-Ser): involved in, IDA PMID:27609601
- YNCD0008W (tRNA-Leu): involved in, IDA PMID:27609601
- YNCD0019C (tRNA-Ser): involved in, IDA PMID:27609601
- YNCD0020W (tRNA-Gly): involved in, IDA PMID:27609601
- YNCE0004C (tRNA-Gly): involved in, IDA PMID:27609601
- YNCE0005W (tRNA-Ser): involved in, IDA PMID:27609601
- YNCE0013W (tRNA-His): involved in, IDA PMID:27609601
- YNCE0021C (tRNA-His): involved in, IDA PMID:27609601
- YNCF0008C (tRNA-Gly): involved in, IDA PMID:27609601
- YNCG0003C (tRNA-His): involved in, IDA PMID:27609601
- YNCG0011W (tRNA-His): involved in, IDA PMID:27609601
- YNCG0025C (tRNA-Ser): involved in, IDA PMID:27609601
- YNCG0027W (tRNA-Thr): involved in, IDA PMID:27609601
- YNCG0039W (tRNA-Gly): involved in, IDA PMID:27609601
- YNCG0043C (tRNA-Gly): involved in, IDA PMID:27609601
- YNCG0046W (tRNA-Thr): involved in, IDA PMID:27609601
- YNCH0001W (tRNA-His): involved in, IDA PMID:27609601
- YNCH0004C (tRNA-Ser): involved in, IDA PMID:27609601
- YNCJ0017C (tRNA-Gly): involved in, IDA PMID:27609601
- YNCJ0023C (tRNA-Ser): involved in, IDA PMID:27609601
- YNCK0004W (tRNA-Leu): involved in, IDA PMID:27609601
- YNCK0012C (tRNA-His): involved in, IDA PMID:27609601
- YNCL0002C (tRNA-Ser): involved in, IDA PMID:27609601
- YNCL0049C (tRNA-Leu): involved in, IDA PMID:27609601
- YNCM0007C (tRNA-Gly): involved in, IDA PMID:27609601
- YNCM0009C (tRNA-Ser): involved in, IDA PMID:27609601
- YNCM0020W (tRNA-His): involved in, IDA PMID:27609601
- YNCN0020C (tRNA-Leu): involved in, IDA PMID:27609601
- YNCO0004C (tRNA-Gly): involved in, IDA PMID:27609601
- YNCP0009W (tRNA-Gly): involved in, IDA PMID:27609601
- YNCP0016W (tRNA-Thr): involved in, IDA PMID:27609601
- YNCP0023W (tRNA-Gly): involved in, IDA PMID:27609601

Further genes annotated to more specific terms (9):
- GCN20 (putative AAA family ATPase GCN20)
- EDC1 (Edc1p)
- AAT2 (aspartate transaminase AAT2)
- GCN1 (Gcn1p)
- EDC2 (Edc2p)
- TRL1 (tRNA ligase)
- STM1 (Stm1p)
- SBP1 (Sbp1p)
- GCN2 (serine/threonine-protein kinase GCN2)

GO term: regulation of translation in response to stress
Modulation of the frequency, rate or extent of translation as a result of a stimulus indicating the organism is under stress. The stress is usually, but not necessarily, exogenous (e.g. temperature, humidity, ionizing radiation).
Identifier: GO:0043555
Synonyms: translational stress response
Parent terms: is a regulation of translation; part of cellular response to stress
Child terms with annotated genes: negative regulation of translation in response to stress (2); positive regulation of translation in response to stress (6); regulation of translational initiation in response to stress (5); regulation of cytoplasmic translation in response to stress (2)
